Organism: Homo sapiens
Source: miEAA, miRTarBase mature

microRNAs (48):
- hsa-miR-1208
- hsa-miR-1249-5p
- hsa-miR-1253
- hsa-miR-1276
- hsa-miR-1321
- hsa-miR-149-3p
- hsa-miR-26b-3p
- hsa-miR-3123
- hsa-miR-3125
- hsa-miR-3150b-3p
- hsa-miR-3154
- hsa-miR-3179
- hsa-miR-3184-3p
- hsa-miR-33a-5p
- hsa-miR-3689d
- hsa-miR-3916
- hsa-miR-4510
- hsa-miR-4645-3p
- hsa-miR-4689
- hsa-miR-4728-5p
- hsa-miR-4739
- hsa-miR-4756-5p
- hsa-miR-4779
- hsa-miR-4784
- hsa-miR-497-3p
- hsa-miR-5197-3p
- hsa-miR-545-5p
- hsa-miR-6127
- hsa-miR-6129
- hsa-miR-6130
- hsa-miR-6133
- hsa-miR-615-3p
- hsa-miR-6770-5p
- hsa-miR-6785-5p
- hsa-miR-6795-5p
- hsa-miR-6797-5p
- hsa-miR-6804-5p
- hsa-miR-6825-5p
- hsa-miR-6851-5p
- hsa-miR-6858-5p
- hsa-miR-6859-5p
- hsa-miR-6883-5p
- hsa-miR-6887-5p
- hsa-miR-7-5p
- hsa-miR-7106-5p
- hsa-miR-7159-3p
- hsa-miR-765
- hsa-miR-7854-3p

microRNA set: TRIR
